GO term: positive regulation of adipose tissue development
Species: Mus musculus
Database: Gene Ontology annotations
Description: Any process that activates or increases the frequency, rate or extent of adipose tissue development.
Identifier: GO:1904179
Synonyms: up regulation of adipose tissue development; up-regulation of adipose tissue development; upregulation of adipose tissue development
Parent terms: is a positive regulation of developmental process; is a positive regulation of multicellular organismal process; is a regulation of adipose tissue development
Regulates: positively regulates adipose tissue development
Aspect: biological process
Evidence codes: IDA direct assay; IEA electronic annotation; IMP mutant phenotype; ISO sequence orthology; ISS sequence or structural similarity; NAS non-traceable author statement

Genes annotated directly (17):
- Ncoa1 (nuclear receptor coactivator 1): involved in, NAS PMID:16373399
- Ccdc18 (coiled-coil domain containing 18): involved in, ISS
- Mir143 (microRNA 143): acts upstream of or within, IDA PMID:19188425
- Ghrl (ghrelin): involved in, ISO
- Ncoa2 (nuclear receptor coactivator 2): involved in, NAS PMID:16373399
- Sorl1 (sortilin-related receptor, LDLR class A repeats-containing): involved in, IMP PMID:27322061; IEA; ISO
- Trpm4 (transient receptor potential cation channel, subfamily M, member 4): involved in, ISS; ISO
- Pparg (peroxisome proliferator activated receptor gamma): acts upstream of, IMP PMID:25409310 | involved in, NAS PMID:16373399
- Mir103-2 (microRNA 103-2): acts upstream of or within, IDA PMID:19188425
- Sirt1 (sirtuin 1): involved in, IMP PMID:22315447
- Sack1a (scaffolding CK1 anchoring protein A): involved in, IMP PMID:35931121
- Sh3pxd2b (SH3 and PX domains 2B): involved in, IMP PMID:27711054
- Mir103-1 (microRNA 103-1): acts upstream of or within, IDA PMID:19188425
- Prkaa1 (protein kinase, AMP-activated, alpha 1 catalytic subunit): involved in, IDA PMID:32822587
- Nr1h4 (nuclear receptor subfamily 1, group H, member 4): involved in, IMP PMID:16446356
- Lpl (lipoprotein lipase): involved in, IEA; ISO
- Nsrp1 (nuclear speckle regulatory protein 1): involved in, ISS

Complexes and other annotated entities (2):
- PPARgamma-NCOA1 activated nuclear receptor complex: involved in, NAS PMID:16373399
- PPARgamma-NCOA2 activated nuclear receptor complex: involved in, NAS PMID:16373399
